Organism: Homo sapiens
Source: Harmonizome dataset DISEASES Curated Gene-Disease Association Evidence Scores
Set type: disease
Association: gene-disease associations by integrating evidence from manual literature curation
Measurement: association by literature curation

Genes (12):
AKAP9, ANK2, CAV3, KCNE1, KCNE2, KCNH2, KCNJ2, KCNJ5, KCNQ1, SCN4B, SCN5A, SNTA1

Gene list: long qt syndrome
An autosomal genetic disease that is characterized by delayed repolarization of the heart following a heartbeat increases the risk of episodes of torsade de pointes (TDP, a form of irregular heartbeat that originates from the ventricles). (Human Disease Ontology, DOID_2843)
